# ZNF205-AS1

Organism: Homo sapiens
Source: miEAA, NPInter mature

microRNAs (46):
hsa-miR-106a-3p, hsa-miR-1271-3p, hsa-miR-130a-3p, hsa-miR-138-2-3p, hsa-miR-140-3p, hsa-miR-141-3p, hsa-miR-146a-3p, hsa-miR-146b-5p, hsa-miR-182-3p, hsa-miR-186-3p, hsa-miR-200a-5p, hsa-miR-200b-5p, hsa-miR-200c-3p, hsa-miR-20b-3p, hsa-miR-212-5p, hsa-miR-22-3p, hsa-miR-23a-3p, hsa-miR-23b-3p, hsa-miR-23c, hsa-miR-27b-3p, hsa-miR-300, hsa-miR-320b, hsa-miR-320c, hsa-miR-320d, hsa-miR-335-3p,
hsa-miR-338-3p, hsa-miR-342-3p, hsa-miR-34a-3p, hsa-miR-34c-5p, hsa-miR-370-3p, hsa-miR-374c-5p, hsa-miR-381-3p, hsa-miR-429, hsa-miR-4429, hsa-miR-4458, hsa-miR-449a, hsa-miR-449b-3p, hsa-miR-455-3p, hsa-miR-655-3p, hsa-miR-668-3p, hsa-miR-670-5p, hsa-miR-7-2-3p, hsa-miR-7153-5p, hsa-miR-758-3p, hsa-miR-9-5p, hsa-miR-96-5p
